# DRONEDARONE

Organism: Homo sapiens
Source: DGIdb

Targets (8):
- AR (androgen receptor): DTC
- CYP2D6 (cytochrome P450 family 2 subfamily D member 6 (gene/pseudogene)): PharmGKB
- KCNA5 (potassium voltage-gated channel subfamily A member 5): inhibitor; GuideToPharmacology, TTD
- ADRA1A (adrenoceptor alpha 1A): TEND, TdgClinicalTrial
- KCNH2 (potassium voltage-gated channel subfamily H member 2): TEND, TdgClinicalTrial
- CALCA (calcitonin related polypeptide alpha): TTD
- ADRB1 (adrenoceptor beta 1): TEND, TdgClinicalTrial
- CYP3A4 (cytochrome P450 family 3 subfamily A member 4): PharmGKB
